# TPGS2

Organism: Homo sapiens
Source: miEAA, NPInter mature

microRNAs (13):
- hsa-miR-155-3p
- hsa-miR-219a-5p
- hsa-miR-339-5p
- hsa-miR-34c-5p
- hsa-miR-365a-3p
- hsa-miR-365b-3p
- hsa-miR-376a-3p
- hsa-miR-376b-3p
- hsa-miR-376c-3p
- hsa-miR-379-3p
- hsa-miR-495-3p
- hsa-miR-551b-5p
- hsa-miR-5688
